abnormal aorta elastin content
Mus musculus, Mouse Genome Informatics, Mammalian Phenotype annotations of single-gene genotypes

anomaly in the physical amount of elastin in the aorta compared to the normal state

Identifier: MP:0003905
Parent terms: is a abnormal aorta elastic fiber morphology
Child terms with annotated genes: decreased aorta elastin content (3)

Genes whose perturbation gives this phenotype (1):
- Fbn1 (fibrillin 1): Fbn1<Tsk>/Fbn1<+> PMID:10931876; Fbn1<Tsk>/Fbn1<tm2Rmz> PMID:10931876

Further genes annotated to more specific terms (3):
Eln Lox Atp7a
